Disease: autosomal recessive nonsyndromic deafness 98
Species: Rattus norvegicus
Database: Rat Genome Database disease ontology annotations
Description: An autosomal recessive nonsyndromic deafness that has material basis in mutation in the TSPEAR gene on chromosome 21q22.
Identifier: DOID:0110540
Synonyms: autosomal recessive deafness 98; autosomal recessive nonsyndromic hearing loss 98; DFNB98
Parent terms: is a autosomal recessive nonsyndromic deafness
Evidence codes: ISO sequence orthology

Genes annotated directly (1):
- Tspear (thrombospondin-type laminin G domain and EAR repeats): ISO from OMIM; ISO from ClinVar PMID:24033266
